# conventional dendritic cell 1, thymus

Organism: Homo sapiens
Source: Human Reference Atlas ASCT+B tables
Organ: thymus
References: https://doi.org/10.1126/science.aay3224; https://doi.org/10.1172/JCI11734; https://doi.org/10.1038/cti.2015.21

Gene markers (10):
LYZ, CPVL, HLA-DPA1, BATF3, DNASE1L3, LGALS2, IRF8, RGCC, CLEC9A, C1orf54

Protein markers (9):
- CD11b-
- CD11c+
- CD141+
- CD33(lo)
- CD4+
- CD45RA(lo)
- CD83+
- SIRPa-
- XCR1+

Located in: corticomedullary boundary of thymus; medulla of thymus
